Phenotype: cyanosis
Species: Mus musculus
Database: Mouse Genome Informatics, Mammalian Phenotype annotations of single-gene genotypes
Description: a dark bluish or purple skin discoloration resulting from deficient oxygenation of the blood
Identifier: MP:0001575
Synonyms: cyanotic
Parent terms: is a abnormal oxygen level; is a abnormal blood homeostasis

Genes whose perturbation gives this phenotype (230):
- Nbea (neurobeachin): Nbea<Gt(RRK418)Byg>/Nbea<Gt(RRK418)Byg> PMID:19723784; Nbea<Tg(GH1)240BNec>/Nbea<Tg(GH1)240BNec> PMID:15071111
- Fgfrl1 (fibroblast growth factor receptor-like 1): Fgfrl1<tm1True>/Fgfrl1<tm1True> PMID:17986259
- Cacna1s: Cacna1s<tm1.1(KOMP)Vlcg>/Cacna1s<tm1.1(KOMP)Vlcg>
- Nos3: Nos3<tm1Unc>/Nos3<tm1Unc> PMID:15016731
- Lrp2: Lrp2<tm1Her>/Lrp2<tm1Her> PMID:8710893
- Pkdcc: Pkdcc<tm1Hssk>/Pkdcc<tm1Hssk> PMID:19097194; Pkdcc<tm1.1Mask>/Pkdcc<tm1.1Mask> PMID:19465597
- Amer1: Amer1<tm1.2Nbar>/Y PMID:21571217
- Sepsecs: Sepsecs<tm1.1Usch>/Sepsecs<tm1.1Usch> PMID:34794077
- Tnrc6c: Tnrc6c<Gt(IST11346C2)Tigm>/Tnrc6c<Gt(IST11346C2)Tigm> PMID:28811219
- Vegfa: Vegfa<tm1Pec>/Vegfa<tm1Pec> PMID:12539040
- Gskip: Gskip<tm1.2Ekn>/Gskip<tm1.2Ekn> PMID:26582204
- Itgb1 (integrin beta 1 (fibronectin receptor beta)): Itgb1<tm2Son>/Itgb1<tm2Son> PMID:12620989
- Ift27: Ift27<tm1b(EUCOMM)Hmgu>/Ift27<tm1b(EUCOMM)Hmgu> PMID:25446516
- Slc18a3: Chat/Slc18a3<tm1.1Vpra>/Chat/Slc18a3<tm1.1Vpra> PMID:19635813
- Mafb (MAF bZIP transcription factor B): Mafb<tm1Mhs>/Mafb<tm1Mhs> PMID:14513037; Mafb<tm1.2Good>/Mafb<tm1.2Good> PMID:24327562
- Fgf9: Fgf9<tm1Dor>/Fgf9<tm1Dor> PMID:11493531; Fgf9<Eks>/Fgf9<Eks> PMID:12140681
- Mks1: Mks1<tm1a(EUCOMM)Wtsi>/Mks1<tm1a(EUCOMM)Wtsi> PMID:23454480
- Parp6: Parp6<em1Msco>/Parp6<em1Msco> PMID:34067418
- Atp2a1: Atp2a1<tm1Dhm>/Atp2a1<tm1Dhm> PMID:12556521
- Mapk8ip3 (mitogen-activated protein kinase 8 interacting protein 3): Mapk8ip3<tm1Plhn>/Mapk8ip3<tm1Plhn> PMID:15572149; Mapk8ip3<tm1Plhn>/Mapk8ip3<tm1Plhn> PMID:18324732
- Hspa5: Hspa5<tm1Aoe>/Hspa5<tm1Aoe> PMID:17464327
- Ltbp1: Ltbp1<tm1Veto>/Ltbp1<tm1Veto> PMID:17804598; Ltbp1<tm2Veto>/Ltbp1<tm2Veto> PMID:17804598
- Wnt2: Wnt2<tm1.1(rtTA)Eem>/Wnt2<tm1.1(rtTA)Eem> PMID:19686689
- Ubl4a (ubiquitin-like 4A): Ubl4a<tm1.2Arte>/Y PMID:26195787; Ubl4a<tm1.2Arte>/Ubl4a<tm1.2Arte> PMID:26195787
- Kdm6b: Kdm6b<Gt(XB814)Byg>/Kdm6b<Gt(XB814)Byg> PMID:23103168; Kdm6b<tm1.1Cdcn>/Kdm6b<tm1.1Cdcn> PMID:25587042
- Cyp1a2: Cyp1a2<tm1Gonz>/Cyp1a2<tm1Gonz> PMID:7761462
- Crb3 (crumbs family member 3): Crb3<tm1.2Lprs>/Crb3<tm1.2Lprs> PMID:26631503
- Prrx1: Prrx1<tm1Tex>/Prrx1<tm1Tex> PMID:7758948; Prrx1<tm1Jfm>/Prrx1<tm1Jfm> PMID:15117820
- Ilf3: Ilf3<tm1Pnk>/Ilf3<tm1Pnk> PMID:15746098
- Fgf8: Fgf8<tm1Mrc>/Fgf8<tm3Mrc> PMID:14623825
- Rap1gds1: Rap1gds1<tm1Ytk>/Rap1gds1<tm1Ytk> PMID:10793158
- Syne1 (spectrin repeat containing, nuclear envelope 1): Syne1<tm1.1Mcn>/Syne1<tm1.1Mcn> PMID:19008300
- Rspo2: Rspo2<tm1Suda>/Rspo2<tm1Suda> PMID:19233133
- Hoxa5: Hoxa5<tm1Rob>/Hoxa5<tm1Rob> PMID:9441679
- Pbx3: Pbx3<tm1Mlc>/Pbx3<tm1Mlc> PMID:15466398; Pbx3<tm1.1Og>/Pbx3<tm1.1Og> PMID:18155191
- Klf7: Klf7<tm1Rmz>/Klf7<tm1Rmz> PMID:15964824
- Lpl (lipoprotein lipase): Lpl<tm1Bres>/Lpl<tm1Bres> PMID:8675619
- Psen1: Psen1<tm1.1(KOMP)Vlcg>/Psen1<tm1.1(KOMP)Vlcg>
- Ryr1: Ryr1<tm1Tno>/Ryr1<tm1Tno> PMID:7515481; Ryr1<tm1.1Dhm>/Ryr1<tm1.1Dhm> PMID:18003898; Ryr1<tm1.1Dhm>/Ryr1<+> PMID:19959667
- Lrp4: Lrp4<mitt>/Lrp4<mitt> PMID:17119023; Lrp4<mte>/Lrp4<mte> PMID:17119023
- Msx1: Msx1<tm1Rilm>/Msx1<tm1Rilm> PMID:7914451; Msx1<tm1Bero>/Msx1<tm1Bero> PMID:9256350; Msx1<tm1b(KOMP)Wtsi>/Msx1<tm1b(KOMP)Wtsi>
- Fstl1: Fstl1<tm1.1Ning>/Fstl1<tm1.1Ning> PMID:21482757; Fstl1<tm1.2Mvdh>/Fstl1<tm1.2Mvdh> PMID:21826198; Fstl1<tm2.1(cre/ERT2)Mvdh>/Fstl1<tm2.1(cre/ERT2)Mvdh> PMID:21826198
- Phf14: Phf14<tm1Take>/Phf14<tm1Take> PMID:22730381
- Npr2: Npr2<cn>/Npr2<cn> PMID:5713631
- Sp7: Sp7<tm1Crm>/Sp7<tm1Crm> PMID:11792318
- Zfp148: Zfp148<Gt(XB878)Byg>/Zfp148<Gt(XB878)Byg> PMID:23405202
- Smpd3: Smpd3<fro>/Smpd3<fro> PMID:8456819
- Tgfb3 (transforming growth factor, beta 3): Tgfb3<tm1Jhg>/Tgfb3<tm1Jhg> PMID:7493022; Tgfb3<tm1Doe>/Tgfb3<tm1Doe> PMID:7493021
- Pax3: Pax3<tm1(FOXO1A)Gcg>/Pax3<+> PMID:12242297
- Chrng: Chrng<tm1Mtak>/Chrng<tm1Mtak> PMID:12101101
- Erbb3: Erbb3<tm1Cbm>/Erbb3<tm1Cbm> PMID:9338783; Erbb3<tm2Cbm>/Erbb3<tm2Cbm> PMID:9338783
- Ndn (necdin, MAGE family member): Ndn<tm1Stw>/Ndn<+> PMID:10508517; Ndn<tm2Stw>/Ndn<+> PMID:12629158; Ndn<tm1.1Mus>/Ndn<tm1.1Mus> PMID:11115855; 1 more
- Bclaf1: Bclaf1<tm1b(EUCOMM)Wtsi>/Bclaf1<tm1b(EUCOMM)Wtsi>
- Acvr2b: Acvr2b<tm1Enl>/Acvr2b<tm1Enl> PMID:9242489
- Ywhae: Ywhae<tm1Awb>/Ywhae<tm1Awb> PMID:23071090
- Abca3 (ATP-binding cassette, sub-family A member 3): Abca3<tm1Frm>/Abca3<tm1Frm> PMID:17142808; Abca3<tm1Nina>/Abca3<tm1Nina> PMID:17267394; Abca3<tm1Holz>/Abca3<tm1Holz> PMID:17577581
- Ndst1: Ndst1<tm1Ekf>/Ndst1<tm1Ekf> PMID:10852901; Ndst1<tm1Hgx>/Ndst1<tm1Hgx> PMID:10664446
- Flvcr2 (feline leukemia virus subgroup C cellular receptor 2): Flvcr2<tm1.2Tda>/Flvcr2<tm1.2Tda> PMID:32369453
- Pou3f1: Pou3f1<tm1Rsd>/Pou3f1<tm1Rsd> PMID:8698235
- Musk: Musk<tm1Gdy>/Musk<tm1Gdy> PMID:8653786
- Scnn1a: Scnn1a<tm1Rss>/Scnn1a<tm1Rss> PMID:8589728
- Fbxw8 (F-box and WD-40 domain protein 8): Fbxw8<Gt(RRT057)Byg>/Fbxw8<Gt(RRT057)Byg> PMID:17998335
- Slc5a7: Slc5a7<tm1Rbl>/Slc5a7<tm1Rbl> PMID:15173594
- Gpr4: Gpr4<tm1Witt>/Gpr4<tm1Witt> PMID:17145776
- Fgf18 (fibroblast growth factor 18): Fgf18<tm1Dor>/Fgf18<tm1Dor> PMID:11937493
- Kcnj2: Kcnj2<tm1Swz>/Kcnj2<tm1Swz> PMID:10904001
- Aldh1a3: Aldh1a3<tm1.1Pcn>/Aldh1a3<tm1.1Pcn> PMID:14623956
- Ripply3: Ripply3<tm1Sjt>/Ripply3<tm1Sjt> PMID:21177346
- Nrg1: Nrg1<tm1Lwr>/Nrg1<tm1Lwr> PMID:10707974
- Trps1 (transcriptional repressor GATA binding 1): Trps1<tm1Ymur>/Trps1<tm1Ymur> PMID:17997399
- Man1a2: Man1a2<tm1.1Ahe>/Man1a2<tm1.1Ahe> PMID:17121831
- Epha3: Epha3<tm1Abn>/Epha3<tm1Abn> PMID:17046737
- Mn1: Mn1<tm1Ecz>/Mn1<tm1Ecz> PMID:15870292
- Dbx1: Dbx1<tm1Tmj>/Dbx1<tm1Tmj> PMID:20680010
- Kif5a: Kif5a<tm1Gsn>/Kif5a<tm1Gsn> PMID:12682084; Kif5a<tm1b(EUCOMM)Wtsi>/Kif5a<tm1b(EUCOMM)Wtsi>
- Adamtsl2: Adamtsl2<tm1b(KOMP)Wtsi>/Adamtsl2<tm1b(KOMP)Wtsi> PMID:25762570
- Zfhx4: Zfhx4<tm1.1Rnis>/Zfhx4<tm1.1Rnis> PMID:34732852
- Cc2d1a: Cc2d1a<tm1.2Thkn>/Cc2d1a<tm1.2Thkn> PMID:26720614
- Dock1: Dock1<tm1Jfco>/Dock1<tm1Jfco> PMID:18820033
- Runx2: Runx2<tm1Kish>/Runx2<tm1Kish> PMID:9182763
- Cux1: Cux1<tm1Mbu>/Cux1<tm1Mbu> PMID:11544187
- Lhx5 (LIM homeobox protein 5): Lhx5<tm1Lmgd>/Lhx5<tm1Lmgd> PMID:10325223
- Phox2b: Phox2b<tm2Jbr>/Phox2b<+> PMID:18198276; Phox2b<tm1.1Heno>/Phox2b<+> PMID:22922260; Phox2b<tm2.1Heno>/Phox2b<+> PMID:22922260
- Zeb1 (zinc finger E-box binding homeobox 1): Zeb1<tm2Yhi>/Zeb1<tm2Yhi> PMID:9389660
- Dvl2: Dvl2<tm1Awb>/Dvl2<tm1Awb> PMID:12421720
- Pou2f2: Pou2f2<tm1Bal>/Pou2f2<tm1Bal> PMID:8096198
- Rai14: Rai14<em1(IMPC)J>/Rai14<em1(IMPC)J>
- Srrm4: Srrm4<tm1b(EUCOMM)Wtsi>/Srrm4<tm1b(EUCOMM)Wtsi> PMID:25838543
- Hoxa1: Hoxa1<tm1Ipc>/Hoxa1<tm1Ipc> PMID:1680563
- Pthlh: Pthlh<tm1Hmk>/Pthlh<tm1Hmk> PMID:8314082
- Tcf21: Tcf21<tm1Eno>/Tcf21<tm1Eno> PMID:10944221; Tcf21<tm2Eno>/Tcf21<tm2Eno> PMID:10944221
- Gja1: Gja1<tm1Kdr>/Gja1<tm1Kdr> PMID:7892609
- Phox2a (paired-like homeobox 2a): Phox2a/Inppl1<tm1Ssch>/Phox2a/Inppl1<tm1Ssch> PMID:11343120
- Cdk5: Cdk5<tm1Kul>/Cdk5<tm1Kul> PMID:8855328
- Tmem38b: Tmem38b<tm1Hta>/Tmem38b<tm1Hta> PMID:19515693
- Mex3c: Mex3c<Gt(DD0642)Wtsi>/Mex3c<Gt(DD0642)Wtsi> PMID:22357625
- Trip11: Trip11<Gt(AJ0490)Wtsi>/Trip11<Gt(AJ0490)Wtsi> PMID:19112494
- Egfr: Egfr<tm1Rdk>/Egfr<tm1Rdk> PMID:9205141
- Polb (polymerase (DNA directed), beta): Polb<tm1Koy>/Polb<tm1Koy> PMID:10716939
- Rcn3 (reticulocalbin 3, EF-hand calcium binding domain): Rcn3<tm1Rzm>/Rcn3<tm1Rzm> PMID:26252542
- Eh: Eh/Eh PMID:17520166
- Tmtc3: Tmtc3<Gt(JST185)Byg>/Tmtc3<Gt(JST185)Byg> PMID:21956870
- Nr3c1: Nr3c1<tm1Gsc>/Nr3c1<tm1Gsc> PMID:7628695
- Dach1: Dach1<tm1Krs>/Dach1<tm1Krs> PMID:12508235; Dach1<tm1Mrd>/Dach1<tm1Mrd> PMID:11238885
- Star (steroidogenic acute regulatory protein): Star<tm1Klp>/Star<tm1Klp> PMID:9326645
- Tgfb2: Tgfb2<tm1Doe>/Tgfb2<tm1Doe> PMID:9217007
- cab: cab/cab PMID:478289
- Ryk: Ryk<tm1Stac>/Ryk<tm1Stac> PMID:10932185
- Safb (scaffold attachment factor B): Safb<tm1So>/Safb<tm1So> PMID:15798188
- Ldb3 (LIM domain binding 3): Ldb3<tm1Chen>/Ldb3<tm1Chen> PMID:11696561
- Igf2r: Igf2r<tm1Stw>/Igf2r<+> PMID:8001817
- Ano1 (anoctamin 1, calcium activated chloride channel): Ano1<tm1Bdh>/Ano1<tm1Bdh> PMID:18585372
- Fkbp8: Fkbp8<tm1Kei>/Fkbp8<tm1Kei> PMID:18459960
- Irx1: Irx1<tm1(KOMP)Vlcg>/Irx1<tm1(KOMP)Vlcg> PMID:28746823
- Ror2: Ror2<tm1Ymi>/Ror2<tm1Ymi> PMID:10651906
- Npas3: Npas3<tm1Mesu>/Npas3<tm1Mesu> PMID:19581591
- Igf1r: Igf1r<tm1Arge>/Igf1r<tm1Arge> PMID:8402901
- Fzd3: Fzd3<tm1Nat>/Fzd3<tm1Nat> PMID:12351730
- Cyld: Cyld<tm1.1Gmos>/Cyld<tm1.1Gmos> PMID:19412431
- Rufy3: Rufy3<tm1.1Migar>/Rufy3<tm1.1Migar> PMID:29089386
- Col4a1: Col4a1<deltaex40>/Col4a1<+> PMID:16598045
- Atf2: Atf2<tm1Nicj>/Atf2<tm1Nicj> PMID:17699753; Atf2<tm2Nicj>/Atf2<tm2Nicj> PMID:17699753; Atf2<tm1Sis>/Atf2<tm1Sis> PMID:10364225
- Nedd4l: Nedd4l<tm1Shkr>/Nedd4l<tm1Shkr> PMID:21505443
- Col25a1: Col25a1<tm1.1Tiwa>/Col25a1<tm1.1Tiwa> PMID:24453327
- Luzp1: Luzp1<tm1Acch>/Luzp1<tm1Acch> PMID:18801334
- Kifbp: Kifbp<em1Hmy>/Kifbp<em1Hmy> PMID:29192291; Kifbp<em2Hmy>/Kifbp<em2Hmy> PMID:29192291
- Grem1: Grem1<tm1Azun>/Grem1<tm1Azun> PMID:15201225
- Atxn1l: Atxn1l<tm2.1Hzo>/Atxn1l<tm2.1Hzo> PMID:22014525
- Chat: Chat/Slc18a3<tm1.1Vpra>/Chat/Slc18a3<tm1.1Vpra> PMID:19635813
- Hdac2: Hdac2<tm1.2Eno>/Hdac2<tm1.2Eno> PMID:17639084
- Lgr5: Lgr5<tm1Ah>/Lgr5<tm1Ah> PMID:15509778; Lgr5<tm1Ah>/Lgr5<tm1Ah> PMID:17934449
- Stim1: Stim1<Gt(RRS558)Byg>/Stim1<Gt(RRS558)Byg> PMID:18559454
- Nfib: Nfib<tm1Hsch>/Nfib<tm1Hsch> PMID:11850179
- Mymx: Mymx<em1Shcs>/Mymx<em1Shcs> PMID:28569755
- Celsr3: Celsr3<tm1Agof>/Celsr3<tm1Agof> PMID:15778712
- Rbpms: Rbpms<em1Eno>/Rbpms<em1Eno> PMID:35472321
- Ptf1a: Ptf1a<tm1Pkwe>/Ptf1a<tm1Pkwe> PMID:9851981
- Ror1: Ror1<tm1Ymi>/Ror1<tm1Ymi> PMID:11713269
- Pitx2: Pitx2<tm3.1Jfm>/Pitx2<tm3.1Jfm> PMID:12397115
- Slc5a3: Slc5a3<tm1Gtb>/Slc5a3<tm1Gtb> PMID:12582158; Slc5a3<tm1Skc>/Slc5a3<tm1Skc> PMID:16174787
- Wfdc2: Wfdc2<em1Fcw>/Wfdc2<em1Fcw> PMID:31780266; Wfdc2<tm1.1Ohbo>/Wfdc2<tm1.1Ohbo> PMID:31562139
- Ackr3: Ackr3<tm1.1Twb>/Ackr3<tm1.1Twb> PMID:21246655
- Olig3: Olig3<tm1Qiu>/Olig3<tm1Qiu> PMID:18829970
- Gad1 (glutamate decarboxylase 1): Gad1<tm1Mrc>/Gad1<tm1Mrc> PMID:9326630; Gad1<tm1Oba>/Gad1<tm1Oba> PMID:9177246
- Gbx2: Gbx2<tm1.1Mrt>/Gbx2<tm1.1Mrt> PMID:15996652
- Snx5: Snx5<Gt(XA155)Byg>/Snx5<Gt(XA155)Byg> PMID:23526992
- Sox11: Sox11<tm1Weg>/Sox11<tm1Weg> PMID:15254231
- Spag17: Spag17<tm1d(KOMP)Wtsi>/Spag17<tm1d(KOMP)Wtsi> PMID:23418344
- Daam1: Daam1<Gt(RRT390)Byg>/Daam1<Gt(RRT390)Byg> PMID:21177343
- Lpcat1: Lpcat1<Gt(BC0405)Wtsi>/Lpcat1<Gt(BC0405)Wtsi> PMID:20407208
- lec: lec/lec PMID:7336364
- Slc17a6: Slc17a6<tm1.1Kldr>/Slc17a6<tm1.1Kldr> PMID:17122055
- Ecel1: Ecel1<tm1Jroh>/Ecel1<tm1Jroh> PMID:10400672; Ecel1<em1Hiki>/Ecel1<em1Hiki> PMID:26951213
- Myog: Myog<tm1Whk>/Myog<tm1Whk> PMID:8393145; Myog<tm1Whk>/Myog<tm1Whk> PMID:10696067
- Ep300: Ep300<tm1Reck>/Ep300<+> PMID:14517255
- Fst (follistatin): Fst<tm1Zuk>/Fst<tm1Zuk> PMID:7885475
- Prop1: Prop1<tm1Sac>/Prop1<tm1Sac> PMID:15459176
- Grcc10: Grcc10<tm1.1(KOMP)Vlcg>/Grcc10<tm1.1(KOMP)Vlcg>
- Caprin1: Caprin1<tm1Mtok>/Caprin1<tm1Mtok> PMID:20861386
- Hikeshi: Hikeshi<1R>/Hikeshi<1R> PMID:16157679
- Aldh1a2: Aldh1a2<tm1Dll>/Aldh1a2<tm1Dll> PMID:12563036; Aldh1a2<tm1Dll>/Aldh1a2<tm1Ipc> PMID:12563036
- Loxl2: Loxl2<tm1.2Acan>/Loxl2<tm1.2Acan> PMID:25759215
- Yy1: Yy1<tm1Yshi>/Yy1<tm2Yshi> PMID:16611997
- Lmf1: Lmf1<cld>/Lmf1<cld> PMID:6857276
- Ybx1: Ybx1<tm1Ley>/Ybx1<tm1Ley> PMID:15899865
- Myc: Myc<tm1.1(Nmyc1)Fwa>/Myc<tm1.1(Nmyc1)Fwa> PMID:10837031
- Sox18: Sox18<Ra-Op>/Sox18<+>
- Pdpn: Pdpn<tm1Mcws>/Pdpn<tm1Mcws> PMID:12654292
- Arl6: Arl6<tm2Vcs>/Arl6<tm2Vcs> PMID:27170093
- Cgn: Cgn<tm1b(KOMP)Wtsi>/Cgn<tm1b(KOMP)Wtsi>
- Smarca4: Smarca4<tm1.1Pcn>/Smarca4<+> PMID:21518954
- Robo3: Robo3<tm1Matl>/Robo3<tm1Matl> PMID:20680010
- Dlx2: Dlx2<tm1Jlr>/Dlx2<tm1Jlr> PMID:7590232; Dlx2<tm1Fsh>/Dlx2<tm1Fsh> PMID:12902388
- Prox1: Prox1<tm1Gco>/Prox1<+> PMID:16170315
- Dlg1: Dlg1<Gt(gt1.8geo)1Ber>/Dlg1<Gt(gt1.8geo)1Ber> PMID:11238884
- Matr3: Matr3<em3Tcp>/Matr3<em3Tcp> PMID:33082323; Matr3<em4Tcp>/Matr3<em4Tcp> PMID:33082323; Matr3<em5Tcp>/Matr3<em5Tcp> PMID:33082323
- Adam17: Adam17<tm1Imx>/Adam17<tm1Imx> PMID:11254358
- Insm1: Insm1<tm1Cbm>/Insm1<tm1Cbm> PMID:16951258
- Dhcr7: Dhcr7<tm1Fdp>/Dhcr7<tm1Fdp> PMID:11230174
- Sox5: Sox5<Tn(sb-lacZ,GFP)IF2.OR123Jtak>/Sox5<Tn(sb-lacZ,GFP)IF2.OR123Jtak> PMID:16179923
- Alx1: Alx1<tm1Crm>/Alx1<tm1Crm> PMID:8673125
- Foxg1: Foxg1<tm1M>/Foxg1<tm1M> PMID:7605629
- sho: sho/sho PMID:13893329
- Sox10: Sox10<tm1Weg>/Sox10<tm1Weg> PMID:11156606
- Scn2a: Scn2a<tm1Mml>/Scn2a<tm1Mml> PMID:10827969
- Nkx2-5: Nkx2-5<tm1.1Hkas>/Nkx2-5<+> PMID:25028484
- Eif4e2: Eif4e2<tm1.1Nso>/Eif4e2<tm1.1Nso> PMID:22751931
- Chrd: Chrd<tm1Emdr>/Chrd<tm1Emdr> PMID:12810603
- Usp1: Usp1<tm1.1Ada>/Usp1<tm1.1Ada> PMID:19217432
- Lox: Lox<tm1Soin>/Lox<tm1Soin> PMID:12417550
- Slc38a2 (solute carrier family 38, member 2): Slc38a2<tm1a(KOMP)Wtsi>/Slc38a2<tm1a(KOMP)Wtsi> PMID:33439101
- Stk40: Stk40<tm1Nju>/Stk40<tm1Nju> PMID:23293024
- Slc27a4: Slc27a4<tm1.1Wsr>/Slc27a4<tm1.1Wsr> PMID:12821645
- Jag2 (jagged 2): Jag2<tm1Grid>/Jag2<tm1Grid> PMID:9531541
- Col2a1: Col2a1<tm1Dshh>/Col2a1<tm1Dshh> PMID:24475193
- Ada: Ada<tm1Mw>/Ada<tm1Mw> PMID:7731963; Ada<tm1Vlr>/Ada<tm1Vlr> PMID:7670465
- Sftpb: Sftpb<tm1Jaw>/Sftpb<tm1Jaw> PMID:7644495
- Adra2b: Adra2b<tm1Gsb>/Adra2b<tm1Gsb> PMID:20729197
- Plxnd1: Plxnd1<tm1Joe>/Plxnd1<tm1Joe> PMID:15239958
- Tlx3 (T cell leukemia, homeobox 3): Tlx3<tm1Sjk>/Tlx3<tm1Sjk> PMID:10700185
- Gba1: Gba1<tm1Nsb>/Gba1<tm1Nsb> PMID:1594045
- Grin1: Grin1<tm1Cur>/Grin1<tm1Cur> PMID:8060614; Grin1<tm1Stl>/Grin1<tm1Stl> PMID:8313466; Grin1<tm2Slab>/Grin1<tm1.1Slab> PMID:12657691; 3 more
- Xrcc2: Xrcc2<tm1Jtk>/Xrcc2<tm1Jtk> PMID:11118202
- Mapk6: Mapk6<tm1Melo>/Mapk6<tm1Melo> PMID:19805361
- Wdfy3: Wdfy3<Tn(pb-Act-RFP)1.1Zhu>/Wdfy3<Tn(pb-Act-RFP)1.1Zhu> PMID:30428088
- Cdkn1c: Cdkn1c<tm1Kat>/Cdkn1c<tm1Kat> PMID:10731669; Cdkn1c<tm1Kat>/Cdkn1c<+> PMID:10731669
- Zswim8: Zswim8<em#Dpbl>/Zswim8<em#Dpbl> PMID:37532519
- Nosip: Nosip<Gt(OST138992)Lex>/Nosip<Gt(OST138992)Lex> PMID:25546391
- Pds5b (PDS5 cohesin associated factor B): Pds5b<tm1Jmi>/Pds5b<tm1Jmi> PMID:17652350
- Gsx2: Gsx2<tm1Ssp>/Gsx2<tm1Ssp> PMID:9398437
- Rapsn: Rapsn<em1Gan>/Rapsn<em1Gan> PMID:31549961
- Clip3 (CAP-GLY domain containing linker protein 3): Clip3<tm1.1Ics>/Clip3<tm1.1Ics> PMID:23482493
- Epas1: Epas1<tm1Pec>/Epas1<tm1Pec> PMID:12053176
- Git1 (GIT ArfGAP 1): Git1<tm1Bcb>/Git1<tm1Bcb> PMID:19273721
- Thap11: Thap11<em1Poche>/Thap11<em1Poche> PMID:35013307
- Zfp536: Zfp536<tm1.1(KOMP)Wtsi>/Zfp536<tm1.1(KOMP)Wtsi>
- Errfi1: Errfi1<tm1.1Jwj>/Errfi1<tm1.1Jwj> PMID:19710174
- Ola1: Ola1<Gt(OST312288)Lex>/Ola1<Gt(OST312288)Lex> PMID:27481995
- Inppl1: Phox2a/Inppl1<tm1Ssch>/Phox2a/Inppl1<tm1Ssch> PMID:11343120
- Rhot1: Rhot1<tm1.2Jmsu>/Rhot1<tm1.2Jmsu> PMID:25136135; Rhot1<tm1d(EUCOMM)Wtsi>/Rhot1<tm1d(EUCOMM)Wtsi> PMID:27705781
- Atoh1: Atoh1<tm1Hzo>/Atoh1<tm1Hzo> PMID:9367153; Atoh1<tm2Hzo>/Atoh1<tm2Hzo> PMID:10662643
- Dvl3: Dvl3<tm1Awb>/Dvl3<tm1Awb> PMID:19008950
- Jun: Jun<tm5.1(Junb)Wag>/Jun<tm5.1(Junb)Wag> PMID:11818961
- Erbb2: Erbb2<tm4(Erbb2)Mul>/Erbb2<tm1Haus> PMID:15496447
- Pex10: Pex10<m1Nisw>/Pex10<m1Nisw> PMID:25176044
- Mcrip1: Mcrip1<tm1(KOMP)Vlcg>/Mcrip1<tm1(KOMP)Vlcg> PMID:31240265
- Jam3: Jam3<tm1Lex>/Jam3<tm1Lex> PMID:19109565
- Ift25: Ift25<tm1a(EUCOMM)Wtsi>/Ift25<tm1a(EUCOMM)Wtsi> PMID:22595669; Ift25<tm1b(EUCOMM)Wtsi>/Ift25<tm1b(EUCOMM)Wtsi> PMID:22595669
- Vcan: Vcan<tm2Hwat>/Vcan<tm2Hwat> PMID:22692047
- Kat6a (K(lysine) acetyltransferase 6A): Kat6a<tm1Avo>/Kat6a<tm1Avo> PMID:16651658
